NONHSAG026250
Homo sapiens, miEAA, NPInter mature

microRNAs (4):
hsa-miR-149-3p, hsa-miR-3064-3p, hsa-miR-455-3p, hsa-miR-6504-3p
